Organism: Homo sapiens
Source: KEA3, mentha library
Content: binding partners from mentha

Interacting proteins (9):
- UNC119B (unc-119 lipid binding chaperone B)
- YTHDF1 (YTH N6-methyladenosine RNA binding protein F1)
- RABGGTB (Rab geranylgeranyltransferase subunit beta)
- HSP90AB1 (heat shock protein 90 alpha family class B member 1)
- HSP90AA1 (heat shock protein 90 alpha family class A member 1)
- UNC119 (unc-119 lipid binding chaperone)
- CDC37 (cell division cycle 37, HSP90 cochaperone)
- FKBP5 (FKBP prolyl isomerase 5)
- PSMD2 (proteasome 26S subunit ubiquitin receptor, non-ATPase 2)

Kinase: PSKH2 (protein serine kinase H2)
